Organism: Candidozyma auris
Source: Gene Ontology annotations
Aspect: biological process
Evidence codes: IEA electronic annotation

Genes annotated directly (3):
- B9J08_004450: acts upstream of or within, IEA
- CJI97_001401: acts upstream of or within, IEA
- CJI97_004350: acts upstream of or within, IEA

Further genes annotated to more specific terms (1):
B9J08_001489

GO term: thiamine biosynthetic process
The chemical reactions and pathways resulting in the formation of thiamine (vitamin B1), a water soluble vitamin present in fresh vegetables and meats, especially liver.
Identifier: GO:0009228
Synonyms: thiamin anabolism; thiamin biosynthetic process; thiamine biosynthesis; thiamine formation; thiamine synthesis; vitamin B1 biosynthesis
Parent terms: is a thiamine metabolic process; is a primary alcohol biosynthetic process; is a thiamine-containing compound biosynthetic process
Child terms with annotated genes: thiamine salvage (1)
